# Abnormal Utricular Macula Morphology MP:0004333

Organism: Mus musculus
Source: Enrichr library MGI Mammalian Phenotype Level 4 2024
Set type: genes associated with a phenotype
Resource: http://www.informatics.jax.org/

Genes (10):
Atf2, Dlx5, Espn, Hoxa1, Marveld2, Myo15a, Ntrk2, Srrm4, Tbx10, Ush1g
